ZNF57 (zinc finger protein 57)
Homo sapiens, ChEA3 tissue library, innate immunity

Content: genes co-expressed with the factor in samples of this tissue

Co-expressed genes (300):
ZSCAN12P1, EIF4A1, RIOK2, IGKV1D-12, ZNF90P2, CDK4, ATP5F1C, ZBTB9, DUS2, TFB2M, COPS3, SPX, IGKV1-8, PSMC2, TTC1, IGKV6-21, GLRX3, M6PR, TWNK, GRPEL1, IGKV1-6, FASTKD2, EIF3M, EIF2S1, ATG4A,
RP11-398A8.1, ZNF473, RP11-302M6.4, UFSP1, TMEM150A, KRTAP19-5, FBXW10B, UBIAD1, TIMM17A, NOP56, IGKV1-39, PSMG1, AC005336.4, MLH1, MED6, RP11-334E6.2, CTD-2224J9.7, NSDHL, PPP1R12BP2, METTL18, GEMIN4, THAP12P1, XXBAC-B476C20.10, PHETA2, ETF1,
PHF5A, NKX2-3, FEV, CTU2, ZNF132, IGHV4-28, MRPS28, HSD17B6, PPP2R5A, HCCS, NAA20, ARPC3, UTP18, PSMC1P4, ESD, SLX9P1, RTEL1P1, METTL13, UTP14A, IGLV3-10, AHSA1, SHLD2, MRPL18, IMMT, STX18,
LOC440461, SCFD2, COX5A, DAP3, RP1-169K13.3, NPAS4, NXT1, COA7, RP11-1217F2.1, RP1-4G17.5, RP11-385M4.3, SRSF7, BYSL, AMBP, PSMA5, CCT4, NOB1, ATP6V0E1, GYG1, TRMT10C, MTCH2, TOMM22, COMMD9, PSMA7, DCAF4,
TBCE, CNST, MRPS7, ZNF256, HDAC1P2, CCT5, UFC1, SLBP, URB2, XRCC6P1, RPL23AP7, ATP6V0D1, IFI30, CKS2, PRPF18, NHEJ1, HTRA2, AP000568.2, NANP, CHCHD4, HSPD1P10, DDX28, PCID2, CHAC2, BID,
SSR3, TCP1, BTBD17, METTL25, UMPS, ERH, LTAP1, NAA50, ANAPC10, MUC5AC, PIK3R4, BTF3, UTP3, MRPL15, SDHB, IGKV2-30, PPIA, GRWD1, ATP6V1G1, TMEM126A, QTRT2, E2F6, BFAR, MRPL13, PRDX1,
MAP1LC3B, TYW3, ATP5PB, GEMIN2, HSPA14, MRM1, SLC16A13, IGKV1-16, KGD4, GLRX2, ETFA, CTD-2561J22.2, RSL1D1, MYL12B, ELAC2, PNO1, RARS1, PSMC6, UCHL3, ECHDC1, GMNN, WBP1LP2, PUS3, PWP1, MRM3,
VTI1B, SETX, ACTBP7, MIPEP, C5orf34, SLC25A5, SPSB2, EIF5A, YARS2, KICS2, IGLV5-52, AIMP1, WDR46, COG2, ALKBH1, RPN1, SDAD1, USP38, WASHC5, PHAF1, ATPSCKMT, FAHD1, COQ3, NR2C2AP, EIF3I,
COPS4, RPF1, HINT1, RBIS, SNRPC, PPIL1, LRR1, IDH3A, PINX1, ATP5PD, ADSL, CHUK, PRDX3, HAVCR2, ZNF343, SLC25A19, CASP6, NGDN, ZNF597, POP1, SYS1, DPP3, MRPS22, SLC25A17, AIMP2,
RAN, BRIX1, MTFR1, DNTTIP2, GNPDA1, ZNF600, HSF5, ZNF165, PHB1, NOP58, IGHV2-26, TUBA1C, ALG8, DNAJC5B, PPP1R15A, ALKBH3, ILF2, AC062016.3, SUPT4H1, PTRH2, LYSET, CTSS, TMEM186, IGKV2-28, TMBIM6,
HSPA8, RP11-463D19.2, DDX31, NME2, SMARCD2, COPZ1, GPN3, SLC25A3, ABC9-43961700F1.1, PACC1, MYL12A, EIF2A, LGALS3, IGKV1-27, TOMM5, TIMM23, GON7, KDM4D, NOL12, PCGF1, IGKV1-17, CDK7, RIOX1, ESRRA, ELOVL1,
TAF6L, NIFK, GHITM, OSTC, WDR75, SUMO3, KBTBD8, PPP6C, MRPL50, TOMM6, ZNF416, MRPS12, AGRP, SLC10A3, DCAF13, BLOC1S2, EIF2B3, MTERF3, MYOT, ATG5, ASTE1, BTK, FASTKD3, UAP1L1, TIGAR
